Organism: Drosophila melanogaster
Source: FlyEnrichr library GO Biological Process 2018
Set type: genes annotated to a Gene Ontology biological process

Genes (19):
Apoltp, Arv1, Atet, CG17646, CG3164, CG31689, CG32091, CG4822, CG5853, CG9663, CG9664, Npc2a, Npc2b, Npc2c, Npc2d, Npc2e, Npc2f, Npc2g, Npc2h

Gene set: sterol transport (GO:0015918)
